axon hillock
Gallus gallus, Gene Ontology annotations

Portion of the neuronal cell soma from which the axon originates.

Identifier: GO:0043203
Parent terms: is a cellular anatomical structure; part of axon; part of neuronal cell body
Aspect: cellular component
Evidence codes: IBA biological aspect of ancestor; IEA electronic annotation

Genes annotated directly (3):
- MAP2 (microtubule associated protein 2): is active in, IBA | located in, IEA
- PRKCZ (protein kinase C zeta): located in, IEA
- TPX2 (TPX2, microtubule nucleation factor): located in, IEA
